Organism: Homo sapiens
Source: miEAA, GO Annotations indirect mature

microRNAs (177):
hsa-let-7a-5p hsa-let-7b-5p hsa-let-7c-5p hsa-let-7d-5p hsa-let-7e-5p hsa-let-7f-5p hsa-let-7g-5p hsa-let-7i-5p hsa-miR-101-3p hsa-miR-106a-5p hsa-miR-106b-5p hsa-miR-1249-5p hsa-miR-1250-3p hsa-miR-1251-3p hsa-miR-1270 hsa-miR-1271-3p hsa-miR-1273h-5p hsa-miR-1284 hsa-miR-129-5p hsa-miR-1304-3p hsa-miR-139-3p hsa-miR-140-5p hsa-miR-143-5p hsa-miR-1468-3p hsa-miR-148a-3p
hsa-miR-148b-3p hsa-miR-149-3p hsa-miR-150-5p hsa-miR-152-3p hsa-miR-153-5p hsa-miR-15b-3p hsa-miR-17-5p hsa-miR-186-3p hsa-miR-18a-5p hsa-miR-1976 hsa-miR-200a-5p hsa-miR-200b-5p hsa-miR-203a-3p hsa-miR-2054 hsa-miR-20a-5p hsa-miR-20b-5p hsa-miR-214-5p hsa-miR-222-3p hsa-miR-29a-3p hsa-miR-29b-3p hsa-miR-29c-3p hsa-miR-302a-3p hsa-miR-302b-3p hsa-miR-302c-3p hsa-miR-302d-3p
hsa-miR-302e hsa-miR-30b-3p hsa-miR-323b-5p hsa-miR-329-3p hsa-miR-362-3p hsa-miR-3622b-5p hsa-miR-3672 hsa-miR-3680-5p hsa-miR-3688-3p hsa-miR-3689a-3p hsa-miR-3689b-3p hsa-miR-3689c hsa-miR-369-3p hsa-miR-372-3p hsa-miR-373-3p hsa-miR-374a-5p hsa-miR-374b-5p hsa-miR-3927-3p hsa-miR-3941 hsa-miR-410-5p hsa-miR-4292 hsa-miR-4308 hsa-miR-431-5p hsa-miR-4458 hsa-miR-4500
hsa-miR-450b-3p hsa-miR-4510 hsa-miR-4517 hsa-miR-4524a-3p hsa-miR-4531 hsa-miR-4639-3p hsa-miR-4645-5p hsa-miR-4650-3p hsa-miR-4673 hsa-miR-4713-3p hsa-miR-4715-3p hsa-miR-4727-5p hsa-miR-4728-5p hsa-miR-4731-5p hsa-miR-4757-5p hsa-miR-4768-5p hsa-miR-4769-3p hsa-miR-4789-5p hsa-miR-4797-5p hsa-miR-486-5p hsa-miR-494-5p hsa-miR-5007-5p hsa-miR-500b-3p hsa-miR-5093 hsa-miR-512-3p
hsa-miR-513a-5p hsa-miR-519d-3p hsa-miR-520a-3p hsa-miR-520b-3p hsa-miR-520c-3p hsa-miR-520d-3p hsa-miR-520e-3p hsa-miR-520g-3p hsa-miR-520h hsa-miR-526b-3p hsa-miR-542-3p hsa-miR-548p hsa-miR-550a-3-5p hsa-miR-550a-5p hsa-miR-556-5p hsa-miR-5583-3p hsa-miR-5589-5p hsa-miR-5691 hsa-miR-5692b hsa-miR-5692c hsa-miR-5696 hsa-miR-579-3p hsa-miR-582-5p hsa-miR-586 hsa-miR-603
hsa-miR-6070 hsa-miR-6127 hsa-miR-6129 hsa-miR-6130 hsa-miR-6133 hsa-miR-619-5p hsa-miR-620 hsa-miR-638 hsa-miR-6499-3p hsa-miR-6504-3p hsa-miR-6506-5p hsa-miR-6514-3p hsa-miR-664a-3p hsa-miR-664b-3p hsa-miR-671-3p hsa-miR-6744-3p hsa-miR-6778-3p hsa-miR-6779-5p hsa-miR-6780a-5p hsa-miR-6782-5p hsa-miR-6785-5p hsa-miR-6791-5p hsa-miR-6794-3p hsa-miR-6797-5p hsa-miR-6799-5p
hsa-miR-6805-3p hsa-miR-6809-3p hsa-miR-6811-3p hsa-miR-6817-3p hsa-miR-6817-5p hsa-miR-6825-5p hsa-miR-6827-5p hsa-miR-6831-5p hsa-miR-6833-3p hsa-miR-6845-3p hsa-miR-6864-3p hsa-miR-6870-3p hsa-miR-6873-3p hsa-miR-6878-3p hsa-miR-6883-5p hsa-miR-7106-5p hsa-miR-7110-3p hsa-miR-7113-3p hsa-miR-769-3p hsa-miR-7850-5p hsa-miR-8055 hsa-miR-8076 hsa-miR-8485 hsa-miR-92b-3p hsa-miR-93-5p
hsa-miR-944 hsa-miR-98-5p

microRNA set: protein maturation by [4Fe-4S] cluster transfer (GO:0106035)
